Organism: Mus musculus
Source: miEAA, miRPathDB GO Molecular function mature

microRNAs (5):
mmu-miR-33-5p mmu-miR-323-3p mmu-miR-151-5p mmu-miR-669g mmu-miR-488-3p

microRNA set: cation channel activity
